Set: deoxyribonuclease activity (GO:0004536)
Species: Saccharomyces cerevisiae
Database: YeastEnrichr library GO Molecular Function 2018
Set type: genes annotated to a Gene Ontology molecular function

Genes (13):
- DMC1 (recombinase DMC1)
- RAD57 (putative DNA-dependent ATPase RAD57)
- MMS4 (Mms4p)
- MUS81 (Mus81p)
- MKT1 (Mkt1p)
- AI5_BETA (intron-encoded DNA endonuclease aI5 beta)
- CCE1 (cruciform cutting endonuclease)
- NUC1 (ribonuclease)
- RAD51 (recombinase RAD51)
- Q0255 (maturase-like protein)
- MRE11 (MRX complex nuclease subunit)
- MRS1 (Mrs1p)
- RAD2 (ssDNA endodeoxyribonuclease RAD2)
